Bacillus cereus AH820: curated Gene Ontology annotations
Source: UniProt-GOA
Evidence codes: ISS sequence or structural similarity

glycerol kinase activity (molecular function, GO:0004370)
- glpK (Glycerol kinase): enables, ISS

glycerol metabolic process (biological process, GO:0006071)
- glpK: involved in, ISS
